Transcription factor: Twist2 (twist basic helix-loop-helix transcription factor 2)
Species: Mus musculus
Database: TFLink, small-scale evidence

Targets (6):
- Msx1 (msh homeobox 1): chromatin immunoprecipitation assay, inferred by curator [GTRD, TRRUST]; PMID 29087512, 27924024, 10769239
- Srebf1 (sterol regulatory element binding transcription factor 1): chromatin immunoprecipitation assay, inferred by curator [GTRD, TRRUST]; PMID 29087512, 27924024, 14654692
- Ckm (creatine kinase, muscle): chromatin immunoprecipitation assay, inferred by curator [GTRD, TRRUST]; PMID 18211587, 9168805, 29087512, 27924024
- Add1 (adducin 1): chromatin immunoprecipitation assay, inferred by curator [GTRD, TRRUST]; PMID 29087512, 27924024, 14654692
- Cdkn1a (cyclin dependent kinase inhibitor 1A): chromatin immunoprecipitation assay, inferred by curator [GTRD, TRRUST]; PMID 18211587, 29087512, 27924024
- Dkk1 (dickkopf WNT signaling pathway inhibitor 1): inferred by curator [TRRUST]; PMID 18453541, 29087512
